Organism: Drosophila melanogaster
Source: Gene Ontology annotations
Aspect: biological process
Evidence codes: IMP mutant phenotype

Genes annotated directly (11):
- Akt (Akt kinase): acts upstream of positive effect, IMP PMID:21464442
- Caf1-180 (Chromatin assembly factor 1, p180 subunit): involved in, IMP PMID:19066929
- chico (chico): involved in, IMP PMID:21464442
- InR (Insulin-like receptor): involved in, IMP PMID:21464442
- mTor (mechanistic Target of rapamycin): involved in, IMP PMID:16219781
- nvd (neverland): involved in, IMP PMID:16763204
- Pi3K92E (Phosphatidylinositol 3-kinase 92E): involved in, IMP PMID:21464442
- Rheb (Ras homolog enriched in brain): involved in, IMP PMID:21464442
- S6k (Ribosomal protein S6 kinase): involved in, IMP PMID:21464442
- sNPF (short neuropeptide F precursor): involved in, IMP PMID:15385546
- Syx7 (Syntaxin 7): involved in, IMP PMID:22556251

GO term: multicellular organism growth
The increase in size or mass of an entire multicellular organism, as opposed to cell growth.
Identifier: GO:0035264
Parent terms: is a multicellular organismal process; is a developmental growth
